Organism: Homo sapiens
Source: Enrichr library ARCHS4 TFs Coexp
Set type: genes whose expression correlates most with the named gene across public RNA-seq samples
Resource: http://amp.pharm.mssm.edu/archs4

Genes (299):
AC000095.12, AC004987.9, AC005077.14, AC109829.1, AC130709.1, AC213203.1, ACKR5, ACSBG2, ACTL7A, ACTL7B, ACTRT2, ADAM6, ADAMTS13, ADAMTS17, ADAP1, AKAP1, AL121578.7, ANKRD13B, ANKRD30BP3, ANKRD53, AP2A1, ARHGAP35, ASPDH, BOD1L2, BPIFA3,
BRPF3, C10orf120, C10orf62, C11orf42, C16orf78, C16orf82, C20orf141, C20orf173, C21orf140, C22orf46P, C2orf78, C3orf22, CABS1, CALR3, CAPZA3, CATSPERZ, CBY2, CCDC136, CCDC185, CCDC187, CCDC188, CCDC196, CCDC54, CCDC63, CCDC9,
CCL3P1, CDK11A, CFAP144P1, CH507-42P11.2, CHD5, CIMAP1D, CLK2P1, CLPB, CPAP, CRISP2, CSPG4P13, CST13P, CTA-246H3.8, CTB-134H23.2, CTC-273B12.7, CTD-2008P7.6, DCAF1, DISP3, DNAJB3P, DNAJB8, DNAJC4, DRICH1, DUSP21, EIF4BP8, ELOA2,
ERICH2, ETNK2, EVX1, EVX2, FAM153A, FAM187B, FAM238B, FAM90A1, FAM9A, FBXO39, FNDC8, FSCB, FSCN1P1, FUNDC2P2, GARIN1B, GARIN2, GARIN3, GARIN4, GARIN5B, GARIN6, GGN, GIGYF2, GOLGA2P6, GOLGA2P9, GOLGA6B,
GOLGA6C, GOLGA6D, GOLGA6L10, GOLGA6L17P, GOLGA6L2, GOLGA6L22, GOLGA6L3P, GOLGA6L5P, GOLGA6L6, GOLGA6L7, GOLGA8F, GOLGA8G, GOLGA8K, GOLGA8O, GTF2IP12, GTF2IP13, GTF2IP20, GTSF1L, H1-7, HCN4, HDAC11, HLA-F, HLA-V, HNRNPLP2, HOMER2P1,
HOMER2P2, HSPA1L, IGSF9, IQCE, IQCF4P, KIF21B, KIF2B, LELP1, LINC01347, LMNTD2, LOXHD1, LRRC37A3, LRTM3, MARCHF10, MEX3B, MEX3D, MROH5, MROH7, MS4A14, MTPAP, MTRNR2L11, MYH7B, NEFHP1, NPIPB4, NPIPB6,
NSUN4, NUMBL, ODF1, ODF2, OR2H1, OR7E101P, OXCT2, OXCT2P1, P4HA2, PCSK4, PELP1, PGK2, PHF1, PHF2, POU2AF1, PPP1R2C, PRM2, PRM3, PRNT, PROCA1, PRR30, PRSS37, PRSS58, PTK7, RERE,
RGPD3, RGS22, RNF133, RNF148, RNF151, RP11-100G15.12, RP11-1023L17.2, RP11-104H15.12, RP11-114H24.2, RP11-1379J22.7, RP11-160C18.2, RP11-244K5.6, RP11-249L12.1, RP11-24M17.5, RP11-261C10.7, RP11-266L9.3, RP11-274B21.2, RP11-291L22.9, RP11-294C11.11, RP11-384K6.6, RP11-402G3.5, RP11-403F21.4, RP11-404K5.2, RP11-457D20.2, RP11-483E23.2,
RP11-486O13.5, RP11-526D8.7, RP11-566K19.5, RP11-578F21.4, RP11-613H2.1, RP11-632K20.6, RP11-727F15.14, RP11-798K23.3, RP11-823P9.3, RP11-848G14.5, RP11-91K8.4, RP11-974F13.5, RP11-98J23.1, RP13-254B10.1, RP13-672B3.2, RP4-816N1.8, RP5-860F19.8, RTP5, SAXO1, SBK1, SLC6A10P, SLFNL1, SMCP, SMKR1, SOX30,
SPACA3, SPACA4, SPANXD, SPANXN2, SPATA3, SPATA31A1, SPATA31A5, SPATA31C1, SPATA31C2, SPATA31D4, SPATA31D5P, SPATA31E1, SPATA31F1, SPATA31F2P, SPATA32, SPATC1, SPDYE10, SPEM1, SPEM2, SPPL2C, SPZ1, SRRM5, STPG3, SUMO1P1, TBATA,
TBC1D26, TBC1D28, TBC1D29P, TBC1D3, TBC1D3B, TBC1D3G, TBC1D3I, TBC1D3P1, TBC1D3P2, TCP11, TEKT5, TEX38, TEX44, TEX56P, TMCO5A, TMCO5B, TMEM191A, TMEM191B, TMEM191C, TMEM63B, TMPRSS4, TNP1, TNP2, TPD52L3, TPPP2,
TRIM17, TRIM42, TSKS, TSPAN16, TSSK1B, TSSK2, TSSK3, TSSK6, TTLL8, TXNDC2, U51561.1, UBE2U, UBL4B, UBQLN3, UBQLNL, VN1R32P, ZBTB47, ZC3H18, ZDHHC19, ZMYND15, ZNF513, ZNF628, ZNF646, ZSWIM9

Gene set: FOXO6 human tf ARCHS4 coexpression
